GO term: positive regulation of cytokine production
Species: Xenopus tropicalis
Database: Gene Ontology annotations
Description: Any process that activates or increases the frequency, rate or extent of production of a cytokine.
Identifier: GO:0001819
Synonyms: up regulation of cytokine production; up-regulation of cytokine production; upregulation of cytokine production
Parent terms: is a regulation of cytokine production; is a positive regulation of gene expression; is a positive regulation of multicellular organismal process
Regulates: positively regulates cytokine production
Child terms with annotated genes: positive regulation of cytokine production involved in immune response (1); positive regulation of vascular endothelial growth factor production (2); positive regulation of type I interferon production (8); positive regulation of chemokine production (3); positive regulation of type II interferon production (1); positive regulation of interleukin-1 production (5); positive regulation of interleukin-6 production (7); positive regulation of cytokine production involved in inflammatory response (4); positive regulation of tumor necrosis factor superfamily cytokine production (3)
Aspect: biological process
Evidence codes: IBA biological aspect of ancestor; IEA electronic annotation; ISS sequence or structural similarity

Genes annotated directly (6):
- LOC116409470: involved in, IBA
- XB5720005 (provisional ortholog of NFAT activating protein with ITAM motif 1): acts upstream of or within, IEA
- jak2 (Janus kinase 2 (a protein tyrosine kinase)): acts upstream of or within, IEA
- batf (basic leucine zipper transcription factor, ATF-like): acts upstream of or within, ISS
- ripk2 (receptor interacting serine/threonine kinase 2): acts upstream of or within, IEA
- lurap1 (leucine rich adaptor protein 1): involved in, IBA

Further genes annotated to more specific terms (27):
- tlr7 (toll like receptor 7)
- sulf1 (sulfatase 1)
- tbk1 (TANK binding kinase 1)
- LOC100495962 (toll-like receptor 8)
- sting1 (stimulator of interferon response cGAMP interactor 1)
- p2rx7.2 (P2X purinoceptor 7 gene 2)
- mavs (mitochondrial antiviral signaling protein)
- il17rc (interleukin 17 receptor C)
- panx2 (pannexin 2)
- il17re (interleukin 17 receptor E)
- il17rel (interleukin 17 receptor E like gene 1)
- frmd8 (FERM domain containing 8)
- LOC100491693 (uncharacterized LOC100491693)
- tlr3 (toll like receptor 3)
- hspd1 (heat shock protein family D (Hsp60) member 1)
- tirap (toll-interleukin 1 receptor (TIR) domain containing adaptor protein)
- panx1 (pannexin 1)
- panx3 (pannexin 3)
- LOC101733659
- sulf2 (sulfatase 2)
- tlr9 (toll like receptor 9)
- tlr8 (toll like receptor 8)
- cgas (cyclic GMP-AMP synthase)
- ikbke (inhibitor of nuclear factor kappa B kinase subunit epsilon)
- tnfrsf14 (TNF receptor superfamily member 14)
- p2rx7 (purinergic receptor P2X, ligand gated ion channel, 7)
- il17ra (interleukin 17 receptor A)
